TG(20:4(5Z,8Z,11Z,14Z)/22:6(4Z,7Z,10Z,13Z,16Z,19Z)/22:5(4Z,7Z,10Z,13Z,16Z))
Homo sapiens, Harmonizome dataset HMDB Metabolites of Enzymes

Link: http://www.hmdb.ca/metabolites/HMDB54323
Set type: metabolite
Association: protein-metabolite associations by manual literature curation
Measurement: association by literature curation

Genes (34):
APOA1, APOA4, APOA5, APOB, APOC3, APOE, CD36, CEL, CES1, CETP, CPT1A, CPT1B, CPT2, DGAT1, DGAT2, LIPA, LIPC, LIPE, LIPF, LIPG, LPL, MGLL, MOGAT1, MOGAT2, MOGAT3,
MTTP, P4HB, PLB1, PNLIP, PNLIPRP1, PNLIPRP2, PNPLA3, PNPLA4, SLC27A1
